Phenotype: Gait disturbance (part 1 of 3)
Species: Homo sapiens
Database: Human Phenotype Ontology gene annotations
Description: The term gait disturbance can refer to any disruption of the ability to walk.
Identifier: HP:0001288
Synonyms: Abnormal gait; Abnormal walk; Difficulty in walking; Gait abnormalities; Gait difficulties; Gait disturbances
Parent terms: is a Abnormality of movement
Child terms with annotated genes: Spastic gait (83); Gait ataxia (283); Broad-based gait (128); Gait imbalance (91); Unsteady gait (223); Shuffling gait (45); Waddling gait (129); Falls (58); Inability to walk (418); Steppage gait (97); Cerebellar ataxia associated with quadrupedal gait (4); Gait apraxia (4); Crouch gait (1); Tip-toe gait (97); Impaired tandem gait (14); Freezing of gait (6); Dystonic gait (3); Antalgic gait (6); Impaired toe-walking ability (3); Impaired heel-walking ability (2); Intoeing (2); Out-toeing (1); Hyperlordotic gait (1)
Further genes annotated only to more specific terms: 645

Genes with this phenotype in their diseases (700):
- AARS1: Non-specific early-onset epileptic encephalopathy (ORPHA:442835, occasional); leukoencephalopathy, hereditary diffuse, with spheroids 2 (OMIM:619661, 2/2)
- ABCB7: X-linked sideroblastic anemia with ataxia (OMIM:301310, 7/7)
- ABCD1: X-linked cerebral adrenoleukodystrophy (ORPHA:139396, occasional)
- ABCD3: Oculopharyngodistal myopathy (ORPHA:98897, occasional)
- ABHD5: Neutral lipid storage disease with ichthyosis (ORPHA:98907, frequent)
- ACOX1 (acyl-CoA oxidase 1): Peroxisomal acyl-CoA oxidase deficiency (ORPHA:2971, very frequent); Mitchell syndrome (OMIM:618960)
- ACTA1: Typical nemaline myopathy (ORPHA:171436, frequent); Intermediate nemaline myopathy (ORPHA:171433, frequent); Severe congenital nemaline myopathy (ORPHA:171430, occasional); 1 more
- ACTL6B: Non-specific early-onset epileptic encephalopathy (ORPHA:442835, occasional)
- ACTN2 (actinin alpha 2): myopathy, distal, 6, adult-onset, autosomal dominant (OMIM:618655)
- ADAR: Familial infantile bilateral striatal necrosis (ORPHA:225154, frequent); Aicardi-Goutières syndrome (ORPHA:51, frequent)
- ADAT3: Intellectual disability-strabismus syndrome (ORPHA:363528, very rare)
- ADCY5: Familial dyskinesia and facial myokymia (ORPHA:324588, frequent); Benign hereditary chorea (ORPHA:1429, very frequent)
- AHDC1: AHDC1-related intellectual disability - obstructive sleep apnea - mild dysmorphism syndrome (OMIM:615829, 2/2)
- AHI1: Joubert syndrome with ocular anomaly (ORPHA:220493, frequent); Isolated Joubert syndrome (ORPHA:475, frequent)
- AIFM1: X-linked Charcot-Marie-Tooth disease type 4 (ORPHA:101078, occasional); Leukoencephalopathy-spondyloepimetaphyseal dysplasia syndrome (ORPHA:83629, frequent)
- AKT1: Meningioma (ORPHA:2495, occasional)
- ALAD: Porphyria due to ALA dehydratase deficiency (ORPHA:100924, occasional)
- ALDH18A1: autosomal recessive complex spastic paraplegia type 9B (OMIM:616586, 6/6); hereditary spastic paraplegia 9A (OMIM:601162)
- ALG14 (ALG14 UDP-N-acetylglucosaminyltransferase subunit): congenital myasthenic syndrome 15 (OMIM:616227); Congenital myasthenic syndrome with glycosylation defect (ORPHA:353327, occasional)
- ALG2: Congenital myasthenic syndrome with glycosylation defect (ORPHA:353327, occasional)
- ALS2: amyotrophic lateral sclerosis type 2, juvenile (OMIM:205100, 1/3); Juvenile amyotrophic lateral sclerosis (ORPHA:300605, frequent)
- AMPD2: hereditary spastic paraplegia 63 (OMIM:615686, 2/2)
- ANO5 (anoctamin 5): Distal anoctaminopathy (ORPHA:399096, frequent)
- ANOS1: Kallmann syndrome (ORPHA:478, occasional)
- AOPEP: dystonia 31 (OMIM:619565, 3/5)
- AP1S2: Fried syndrome (ORPHA:85335, frequent); X-linked intellectual disability-hypotonia-facial dysmorphism-aggressive behavior syndrome (ORPHA:85329, very frequent)
- AP3B2: Non-specific early-onset epileptic encephalopathy (ORPHA:442835, occasional)
- AP4B1: Severe intellectual disability and progressive spastic paraplegia (ORPHA:280763, frequent)
- AP4E1 (adaptor related protein complex 4 subunit epsilon 1): Severe intellectual disability and progressive spastic paraplegia (ORPHA:280763, frequent)
- AP4M1: Severe intellectual disability and progressive spastic paraplegia (ORPHA:280763, frequent)
- AP4S1: Severe intellectual disability and progressive spastic paraplegia (ORPHA:280763, frequent)
- APOE: Alzheimer disease 3 (OMIM:607822)
- APP: ABeta amyloidosis, Iowa type (ORPHA:324708, very frequent)
- APTX: Ataxia-oculomotor apraxia type 1 (ORPHA:1168, very frequent)
- AR: Kennedy disease (ORPHA:481, very frequent)
- ARHGAP19: Charcot-Marie-Tooth disease type 2KK (OMIM:621466, 1/1)
- ARL13B: Isolated Joubert syndrome (ORPHA:475, frequent)
- ARL3: Isolated Joubert syndrome (ORPHA:475, frequent)
- ARL6IP1: Autosomal recessive spastic paraplegia type 61 (ORPHA:401780, frequent)
- ARMC9: Isolated Joubert syndrome (ORPHA:475, frequent)
- ARSA: Metachromatic leukodystrophy, adult form (ORPHA:309271, frequent); metachromatic leukodystrophy, juvenile form (OMIM:250100)
- ARSI: Autosomal recessive spastic paraplegia type 66 (ORPHA:401815, frequent)
- ARX: Partington syndrome (ORPHA:94083, frequent)
- ASAH1: spinal muscular atrophy-progressive myoclonic epilepsy syndrome (OMIM:159950, 6/6); Spinal muscular atrophy-progressive myoclonic epilepsy syndrome (ORPHA:2590, frequent)
- ATAD1 (ATPase family AAA domain containing 1): Hereditary hyperekplexia (ORPHA:3197, frequent)
- ATL1: Autosomal dominant spastic paraplegia type 3 (ORPHA:100984, frequent)
- ATM: Familial colorectal cancer Type X (ORPHA:440437, occasional); Ataxia-telangiectasia (ORPHA:100, very frequent)
- ATP13A2: CLN12 disease (ORPHA:314632, occasional); Autosomal recessive spastic paraplegia type 78 (ORPHA:513436, very frequent); Kufor-Rakeb syndrome (ORPHA:306674, frequent); 2 more
- ATP1A2: Non-specific early-onset epileptic encephalopathy (ORPHA:442835, occasional)
- ATP1A3: Non-specific early-onset epileptic encephalopathy (ORPHA:442835, occasional)
- ATP5MC3: dystonia, early-onset, and/or spastic paraplegia (OMIM:619681)
- ATP6AP2 (ATPase H+ transporting accessory protein 2): X-linked intellectual disability, Hedera type (ORPHA:93952, occasional); intellectual developmental disorder, X-linked, syndromic, Hedera type (OMIM:300423, 1/2)
- ATP6V1A: Non-specific early-onset epileptic encephalopathy (ORPHA:442835, occasional); developmental and epileptic encephalopathy 93 (OMIM:618012)
- ATP7B: Wilson disease (ORPHA:905, frequent)
- ATP8A2: Dysequilibrium syndrome (ORPHA:1766, very frequent)
- ATXN1 (ataxin 1): Spinocerebellar ataxia type 1 (ORPHA:98755, frequent)
- ATXN7L3: Harel-Tora neurodevelopmental syndrome (OMIM:621377, 2/4)
- B3GALNT2: Muscle-eye-brain disease (ORPHA:588, very frequent)
- B4GALNT1: hereditary spastic paraplegia 26 (OMIM:609195); Autosomal recessive spastic paraplegia type 26 (ORPHA:101006, frequent)
- B9D1: Isolated Joubert syndrome (ORPHA:475, frequent)
- B9D2 (B9 domain containing 2): Isolated Joubert syndrome (ORPHA:475, frequent)
- BAG3: Charcot-Marie-Tooth disease axonal type 2JJ (OMIM:621095, 2/2)
- BAP1: Meningioma (ORPHA:2495, occasional)
- BAZ1B: Williams syndrome (ORPHA:904, very frequent)
- BCL11A: 2p15p16.1 microdeletion syndrome (ORPHA:261349, occasional)
- BICD2: BICD2-related autosomal dominant childhood-onset proximal spinal muscular atrophy (ORPHA:363454, frequent)
- BIN1: Autosomal dominant centronuclear myopathy (ORPHA:169189, frequent)
- BMPR1A: Familial colorectal cancer Type X (ORPHA:440437, occasional)
- BRCA2: Familial colorectal cancer Type X (ORPHA:440437, occasional)
- BSCL2: neuronopathy, distal hereditary motor, type 5C (OMIM:619112)
- BUD23: Williams syndrome (ORPHA:904, very frequent)
- C19orf12: neurodegeneration with brain iron accumulation 4 (OMIM:614298); hereditary spastic paraplegia 43 (OMIM:615043, 4/4)
- C4A: Behçet disease (ORPHA:117, frequent)
- CA8 (carbonic anhydrase 8 (inactive)): Dysequilibrium syndrome (ORPHA:1766, very frequent)
- CACNA1A: Non-specific early-onset epileptic encephalopathy (ORPHA:442835, occasional)
- CACNA1B: Non-specific early-onset epileptic encephalopathy (ORPHA:442835, occasional)
- CACNA2D1: Non-specific early-onset epileptic encephalopathy (ORPHA:442835, occasional)
- CAPN1: autosomal recessive spastic paraplegia type 76 (OMIM:616907, 2/8)
- CAPN3 (calpain 3): autosomal recessive limb-girdle muscular dystrophy type 2A (OMIM:253600); Calpain-3-related limb-girdle muscular dystrophy R1 (ORPHA:267, frequent); muscular dystrophy, limb-girdle, autosomal dominant 4 (OMIM:618129)
- CASK: X-linked intellectual disability, Najm type (ORPHA:163937, frequent)
- CASZ1: 1p36 deletion syndrome (ORPHA:1606, very frequent)
- CBY1 (chibby 1, beta catenin antagonist): Isolated Joubert syndrome (ORPHA:475, frequent)
- CC2D2A: Joubert syndrome with hepatic defect (ORPHA:1454, frequent)
- CCDC141 (coiled-coil domain containing 141): Kallmann syndrome (ORPHA:478, occasional)
- CCN6: progressive pseudorheumatoid arthropathy of childhood (OMIM:208230)
- CCR1: Behçet disease (ORPHA:117, frequent)
- CCT5: Mutilating hereditary sensory neuropathy with spastic paraplegia (ORPHA:139578, very frequent)
- CDK19: Non-specific early-onset epileptic encephalopathy (ORPHA:442835, occasional)
- CDK8: intellectual developmental disorder with hypotonia and behavioral abnormalities (OMIM:618748)
- CDKL5: Atypical Rett syndrome (ORPHA:3095, very frequent); CDKL5-deficiency disorder (ORPHA:505652, frequent)
- CELF2: Non-specific early-onset epileptic encephalopathy (ORPHA:442835, occasional)
- CEP104: Isolated Joubert syndrome (ORPHA:475, frequent)
- CEP120: Joubert syndrome with ocular anomaly (ORPHA:220493, frequent); Isolated Joubert syndrome (ORPHA:475, frequent)
- CEP41: Joubert syndrome with ocular anomaly (ORPHA:220493, frequent); Isolated Joubert syndrome (ORPHA:475, frequent)
- CERS1: progressive myoclonic epilepsy type 8 (OMIM:616230, 1/1)
- CFAP43: normal pressure hydrocephalus (OMIM:236690)
- CFL2: nemaline myopathy 7 (OMIM:610687); Typical nemaline myopathy (ORPHA:171436, frequent)
- CHCHD10: lower motor neuron syndrome with late-adult onset (OMIM:615048); Lower motor neuron syndrome with late-adult onset (ORPHA:276435, frequent)
- CHCHD2: Parkinson disease 22, autosomal dominant (OMIM:616710, 12/12)
- CHD7: Kallmann syndrome (ORPHA:478, occasional)
- CHEK2: Familial colorectal cancer Type X (ORPHA:440437, occasional)
- CHMP2B: frontotemporal dementia and/or amyotrophic lateral sclerosis 7 (OMIM:600795); Behavioral variant of frontotemporal dementia (ORPHA:275864, occasional)
- CHRNG: autosomal recessive multiple pterygium syndrome (OMIM:265000, 1/3); Autosomal recessive multiple pterygium syndrome (ORPHA:2990, occasional)
- CIZ1: Adult-onset cervical dystonia, DYT23 type (ORPHA:420492, frequent)
- CLIP2: Williams syndrome (ORPHA:904, very frequent)
- CLTC: Non-specific early-onset epileptic encephalopathy (ORPHA:442835, occasional)
- CNKSR2: Non-specific early-onset epileptic encephalopathy (ORPHA:442835, occasional)
- COA8 (cytochrome c oxidase assembly factor 8): Non-progressive predominantly posterior cavitating leukoencephalopathy with peripheral neuropathy (ORPHA:436271, frequent)
- COASY: neurodegeneration with brain iron accumulation 6 (OMIM:615643, 2/2); COASY protein-associated neurodegeneration (ORPHA:397725, very frequent)
- COL12A1: Bethlem muscular dystrophy (ORPHA:610, frequent)
- COL2A1: Kniest dysplasia (OMIM:156550)
- COL6A1: Bethlem muscular dystrophy (ORPHA:610, frequent)
- COL6A2: Bethlem muscular dystrophy (ORPHA:610, frequent)
- COL6A3: Bethlem muscular dystrophy (ORPHA:610, frequent)
- COMP: Multiple epiphyseal dysplasia type 1 (ORPHA:93308, frequent)
- COQ7: autosomal recessive distal hereditary motor neuronopathy 9 (OMIM:620402, 3/3)
- CPLANE1: Isolated Joubert syndrome (ORPHA:475, frequent); Orofaciodigital syndrome type 6 (ORPHA:2754, frequent)
- CPT1C: hereditary spastic paraplegia 73 (OMIM:616282, 6/6); Autosomal dominant spastic paraplegia type 73 (ORPHA:444099, frequent)
- CRELD1: Jeffries-Lakhani neurodevelopmental syndrome (OMIM:620771, 1/1)
- CRPPA (CDP-L-ribitol pyrophosphorylase A): Muscle-eye-brain disease (ORPHA:588, very frequent); Congenital muscular dystrophy without intellectual disability (ORPHA:370980, frequent)
- CRYAB: Alpha-B crystallin-related late-onset myopathy (ORPHA:399058, occasional)
- CSF1R: leukoencephalopathy, diffuse hereditary, with spheroids 1 (OMIM:221820, 3/3); brain abnormalities, neurodegeneration, and dysosteosclerosis (OMIM:618476, 1/4)
- CSPP1: Isolated Joubert syndrome (ORPHA:475, frequent)
- CST3: autosomal dominant adult-onset leukodystrophy without amyloid angiopathy (OMIM:621214, 8/15)
- CTSC: Haim-Munk syndrome (ORPHA:2342, occasional)
- CUX2: developmental and epileptic encephalopathy, 67 (OMIM:618141)
- CYFIP2: Non-specific early-onset epileptic encephalopathy (ORPHA:442835, occasional)
- CYP27A1: cerebrotendinous xanthomatosis (OMIM:213700, 1/1); Cerebrotendinous xanthomatosis (ORPHA:909, frequent)
- CYP27B1: vitamin D-dependent rickets, type 1A (OMIM:264700); Hypocalcemic vitamin D-dependent rickets (ORPHA:289157, frequent)
- CYP2R1: vitamin D hydroxylation-deficient rickets, type 1B (OMIM:600081); Hypocalcemic vitamin D-dependent rickets (ORPHA:289157, frequent)
- DAB1: Spinocerebellar ataxia type 37 (ORPHA:363710, frequent)
- DAG1: autosomal recessive limb-girdle muscular dystrophy type 2P (OMIM:613818, 1/1)
- DALRD3: Non-specific early-onset epileptic encephalopathy (ORPHA:442835, occasional)
- DARS2: Charcot-Marie-tooth disease axonal type 2LL (OMIM:621485, 1/1); Leukoencephalopathy with brain stem and spinal cord involvement-high lactate syndrome (ORPHA:137898, frequent)
- DCC: Kallmann syndrome (ORPHA:478, occasional)
- DDHD1: hereditary spastic paraplegia 28 (OMIM:609340)
- DDHD2: Autosomal recessive spastic paraplegia type 54 (ORPHA:320380, frequent)
- DDX6: intellectual developmental disorder with impaired language and dysmorphic facies (OMIM:618653, 3/4)
- DEAF1: intellectual disability, autosomal dominant 24 (OMIM:615828, 4/4)
- DEPDC5: Non-specific early-onset epileptic encephalopathy (ORPHA:442835, occasional)
- DES: Desminopathy (ORPHA:98909, frequent)
- DHDDS: Non-specific early-onset epileptic encephalopathy (ORPHA:442835, occasional)
- DHTKD1: Charcot-Marie-Tooth disease axonal type 2Q (OMIM:615025)
- DKK1: Idiopathic juvenile osteoporosis (ORPHA:85193, frequent)
- DLAT: Pyruvate dehydrogenase E2 deficiency (ORPHA:79244, frequent)
- DMD: Becker muscular dystrophy (ORPHA:98895, very frequent)
- DNA2: mitochondrial DNA deletion syndrome with progressive myopathy (OMIM:615156, 4/4); DNA2-related mitochondrial DNA deletion syndrome (ORPHA:352470, frequent)
- DNAJB2 (DnaJ heat shock protein family (Hsp40) member B2): neuronopathy, distal hereditary motor, autosomal recessive 5 (OMIM:614881, 3/3)
- DNAJC30: Williams syndrome (ORPHA:904, very frequent)
- DNM1 (dynamin 1): developmental and epileptic encephalopathy, 31A (OMIM:616346, 1/5); Non-specific early-onset epileptic encephalopathy (ORPHA:442835, occasional)
- DNM1L: DNM1L-related encephalopathy due to mitochondrial and peroxisomal fission defect (ORPHA:330050, occasional); Autosomal dominant optic atrophy, classic form (ORPHA:98673, occasional)
- DNM2: Autosomal dominant centronuclear myopathy (ORPHA:169189, frequent)
- DNMT3B: Facioscapulohumeral dystrophy (ORPHA:269, frequent)
- DPAGT1: Congenital myasthenic syndrome with glycosylation defect (ORPHA:353327, occasional)
- DUSP6: Kallmann syndrome (ORPHA:478, occasional)
- DUX4 (double homeobox 4): Facioscapulohumeral dystrophy (ORPHA:269, frequent)
- DUX4L1: Facioscapulohumeral dystrophy (ORPHA:269, frequent)
- DYM: Dyggve-Melchior-Clausen disease (ORPHA:239, frequent)
- DYNC1H1: cortical dysplasia, complex, with other brain malformations 13 (OMIM:614563)
- DYRK1A: Intellectual disability syndrome due to a DYRK1A point mutation (ORPHA:464311, frequent); DYRK1A-related intellectual disability syndrome due to 21q22.13q22.2 microdeletion (ORPHA:268261, very frequent); DYRK1A-related intellectual disability syndrome (OMIM:614104, 4/8)
- DYSF: Miyoshi myopathy (ORPHA:45448, frequent)
- EED: Cohen-Gibson syndrome (OMIM:617561)
- EEF1A2: Non-specific early-onset epileptic encephalopathy (ORPHA:442835, occasional)
- EIF2AK2 (eukaryotic translation initiation factor 2 alpha kinase 2): Early-onset generalized limb-onset dystonia (ORPHA:256, very frequent)
- EIF2AK3: Wolcott-Rallison syndrome (ORPHA:1667, occasional)
- EIF2B1: leukoencephalopathy with vanishing white matter 1 (OMIM:603896)
- EIF2S3: MEHMO syndrome (OMIM:300148)
- EIF4H: Williams syndrome (ORPHA:904, very frequent)
- ELN: Williams syndrome (ORPHA:904, very frequent)
- ELOVL4: Spinocerebellar ataxia type 34 (ORPHA:1955, very frequent)
- ELOVL5: Spinocerebellar ataxia type 38 (ORPHA:423296, very frequent)
- ELP1: Familial dysautonomia (ORPHA:1764, frequent)
- EMD: X-linked Emery-Dreifuss muscular dystrophy (ORPHA:98863, frequent)
- EMX2: Kallmann syndrome (ORPHA:478, occasional)
- ENTPD1: Autosomal recessive spastic paraplegia type 64 (ORPHA:401810, frequent); hereditary spastic paraplegia 64 (OMIM:615683)
- EPCAM: Lynch syndrome (ORPHA:144, occasional)
- EPM2A: Lafora disease (ORPHA:501, frequent); myoclonic epilepsy of Lafora 1 (OMIM:254780)
- ERAP1: Behçet disease (ORPHA:117, frequent)
- ERCC1: Cockayne syndrome type 2 (ORPHA:90322, frequent)
- ERCC4: Cockayne syndrome type 1 (ORPHA:90321, frequent)
- ERCC6: Cockayne syndrome type 3 (ORPHA:90324, frequent); Cockayne syndrome type 1 (ORPHA:90321, frequent); Cockayne syndrome type 2 (ORPHA:90322, frequent)
- ERCC8: Cockayne syndrome type 3 (ORPHA:90324, frequent); Cockayne syndrome type 1 (ORPHA:90321, frequent); Cockayne syndrome type 2 (ORPHA:90322, frequent); 1 more
- ERLIN1 (ER lipid raft associated 1): Autosomal recessive spastic paraplegia type 62 (ORPHA:401785, frequent); Juvenile amyotrophic lateral sclerosis (ORPHA:300605, frequent); hereditary spastic paraplegia 62 (OMIM:615681, 7/7)
- ERLIN2: spastic paraplegia 18a, autosomal dominant (OMIM:620512, 5/5); spastic paraplegia 18b, autosomal recessive (OMIM:611225)
- FA2H: Autosomal recessive spastic paraplegia type 35 (ORPHA:171629, very frequent); hereditary spastic paraplegia 35 (OMIM:612319, 9/9)
- FAM149B1: Orofaciodigital syndrome type 6 (ORPHA:2754, frequent)
- FAM177A1: neurodevelopmental disorder with white matter abnormalities and gait disturbance (OMIM:621152, 6/6)
- FAS: Behçet disease (ORPHA:117, frequent)
- FBP2: leukodystrophy, childhood-onset, remitting (OMIM:619864, 2/3)
- FBXO28: Non-specific early-onset epileptic encephalopathy (ORPHA:442835, occasional)
- FBXO38: neuronopathy, distal hereditary motor, type 2D (OMIM:615575)
- FDX2: mitochondrial myopathy, episodic, with optic atrophy and reversible leukoencephalopathy (OMIM:251900)
- FEZF1: Kallmann syndrome (ORPHA:478, occasional)
- FGF12 (fibroblast growth factor 12): Non-specific early-onset epileptic encephalopathy (ORPHA:442835, occasional); developmental and epileptic encephalopathy, 47 (OMIM:617166)
- FGF14: Spinocerebellar ataxia type 27A (ORPHA:98764, frequent)
- FGF17: Kallmann syndrome (ORPHA:478, occasional)
- FGF8: Kallmann syndrome (ORPHA:478, occasional)
- FGFR1: Kallmann syndrome (ORPHA:478, occasional)
- FHL1: X-linked Emery-Dreifuss muscular dystrophy (ORPHA:98863, frequent); Uruguay faciocardiomusculoskeletal syndrome (OMIM:300280)
- FIG4: Charcot-Marie-Tooth disease type 4J (OMIM:611228)
- FKBP10: Kuskokwim syndrome (ORPHA:1149, very frequent)
- FKBP6: Williams syndrome (ORPHA:904, very frequent)
- FKRP: muscular dystrophy-dystroglycanopathy type B5 (OMIM:606612); Muscle-eye-brain disease (ORPHA:588, very frequent); Congenital muscular dystrophy without intellectual disability (ORPHA:370980, frequent); 1 more
- FKTN: Congenital muscular dystrophy, Fukuyama type (ORPHA:272, very frequent); Muscle-eye-brain disease (ORPHA:588, very frequent); Congenital muscular dystrophy without intellectual disability (ORPHA:370980, frequent)
- FLNA: Melnick-Needles syndrome (OMIM:309350)
- FLNC: FLNC-related handgrip and calf weakness-distal myopathy (ORPHA:63273, very frequent); Muscle filaminopathy (ORPHA:171445, frequent)
- FLRT1: Spastic paraplegia-optic atrophy-neuropathy syndrome (ORPHA:320406, frequent)
- FLRT3: Kallmann syndrome (ORPHA:478, occasional)
- FLVCR1: Posterior column ataxia-retinitis pigmentosa syndrome (ORPHA:88628, frequent)
- FMR1: Fragile X-associated tremor/ataxia syndrome (ORPHA:93256, very frequent)
- FOXG1: Non-specific early-onset epileptic encephalopathy (ORPHA:442835, occasional)
- FOXRED1: mitochondrial complex I deficiency, nuclear type 19 (OMIM:618241)
- FRG1 (FSHD region gene 1): Facioscapulohumeral dystrophy (ORPHA:269, frequent)
- FRRS1L: developmental and epileptic encephalopathy, 37 (OMIM:616981)
- FTL: Neuroferritinopathy (ORPHA:157846, frequent)
- FUS: amyotrophic lateral sclerosis type 6 (OMIM:608030); Juvenile amyotrophic lateral sclerosis (ORPHA:300605, frequent)
- FZR1: Non-specific early-onset epileptic encephalopathy (ORPHA:442835, occasional)
- GAA: glycogen storage disease II (OMIM:232300, 1/1)
- GABBR2: Non-specific early-onset epileptic encephalopathy (ORPHA:442835, occasional); Atypical Rett syndrome (ORPHA:3095, very frequent); neurodevelopmental disorder with poor language and loss of hand skills (OMIM:617903)
- GABRA2: Non-specific early-onset epileptic encephalopathy (ORPHA:442835, occasional)
- GABRA5: Non-specific early-onset epileptic encephalopathy (ORPHA:442835, occasional)
- GABRB2 (gamma-aminobutyric acid type A receptor subunit beta2): Non-specific early-onset epileptic encephalopathy (ORPHA:442835, occasional); developmental and epileptic encephalopathy 92 (OMIM:617829)
- GABRD: 1p36 deletion syndrome (ORPHA:1606, very frequent)
- GABRG2: Non-specific early-onset epileptic encephalopathy (ORPHA:442835, occasional)
- GALC: Late-infantile/juvenile Krabbe disease (ORPHA:206443, frequent); Adult Krabbe disease (ORPHA:206448, occasional)
- GALT: Classic galactosemia (ORPHA:79239, occasional)
- GAN: Giant axonal neuropathy (ORPHA:643, very frequent)
- GATM: L-Arginine:glycine amidinotransferase deficiency (ORPHA:35704, occasional)
- GBA1 (glucosylceramidase beta 1): Gaucher disease type 3 (ORPHA:77261, frequent); Gaucher disease-ophthalmoplegia-cardiovascular calcification syndrome (ORPHA:2072, occasional)
- GBA2: Autosomal recessive spastic paraplegia type 46 (ORPHA:320391, very frequent)
- GBE1: Adult polyglucosan body disease (ORPHA:206583, very frequent); adult polyglucosan body disease (OMIM:263570, 7/7)
- GBF1: Charcot-Marie-Tooth Disease, axonal, type 2GG (OMIM:606483, 4/7)
- GDAP1: Autosomal dominant Charcot-Marie-Tooth disease type 2K (ORPHA:99944, frequent)
- GDAP2: spinocerebellar ataxia, autosomal recessive 27 (OMIM:618369, 1/2)
